Organism: Drosophila melanogaster
Source: FlyEnrichr library GO Molecular Function 2018
Set type: genes annotated to a Gene Ontology molecular function

Genes (10):
- Mal-A1 (Maltase A1)
- Mal-A2 (Maltase A2)
- Mal-A3 (Maltase A3)
- Mal-A4 (Maltase A4)
- Mal-A5 (Maltase A5)
- Mal-A6 (Maltase A6)
- Mal-A7 (Maltase A7)
- Mal-A8 (Maltase A8)
- Mal-B1 (Maltase B1)
- Mal-B2 (Maltase B2)

Gene set: alpha-glucosidase activity (GO:0090599)
